Organism: Homo sapiens
Source: Harmonizome dataset Roadmap Epigenomics Histone Modification Site Profiles
Set type: histone modification site profile
Association: gene-histone modification site profile associations by modification of histone near gene in cell or tissue
Measurement: histone DNA-binding by ChIP-seq

Genes (2108):
REV1, ST6GAL1, KDSR, NPHS1, EPHA5, LOC145783, ZNF514, NANS, YAF2, HDDC3, ZSWIM6, MYCNOS, RBM24, CDKN2B-AS1, LYST, ACAD11, SOX14, HNRNPUL2-BSCL2, SCYL2, SEC24B, MTCH1, GIPC2, NAA35, LOC729970, TENT5A,
FEZ1, B3GNT2, GPAM, DENND5B, NPR2, JDP2, DDX31, STYX, TTC3, ABCE1, HNRNPUL2, KCNS2, SNORA5A, ACSS3, MIR4665, IKZF5, GAD1, E2F1, RFX1, USP6NL, NEK6, FAM217B, AKIP1, ALG6, SMG6,
LRRC1, BRCA2, DCHS1, MIR4687, MIR3678, PIAS2, HECTD1, DLL4, PREX2, KAT6A, NGF, TNNI3, PPP4R3A, LOC100506746, FECH, NT5DC1, KLK7, CSNK1A1L, NAP1L1, ZFYVE27, ECE1, KRTAP10-1, CCDC40, BHMT2, CDC40,
FBXL18, FAM162B, DYRK1A, CKS2, PIK3CA, CPNE2, SNRPD1, SULT1A1, PSME4, SDC3, C7orf57, LPGAT1, ABCD3, MEG3, PEAR1, CFAP157, INPP4B, OTULINL, MTX2, MIR320E, MED25, SFMBT1, LONP1, MAPK4, RNF216P1,
C5orf47, CCDC88C, TWIST2, GEN1, IL2RB, MEIOC, TOMM6, NOL7, TOX3, ZFP64, ZNF398, TNKS, SNORD82, PYCARD, ZNF57, MARCHF1, TLCD2, CHLSN, PALM2AKAP2, LIG4, PKP1, SNX30, UBE2J1, CYP2W1, SLC44A3,
SLC60A2, EEF1A1, TRIM4, UBR5, BSN-DT, ODAD2, GNAI1, OBSL1, PTGER1, SNORD7, FBN2, PMS1, LOC100507217, TIMP4, ANKK1, GRIA2, BSN, SPRYD7, PREX1, DENND2B, HUNK, RBFA, KANK3, LPIN2, RTBDN,
PLEKHH2, KY, XYLT1, TDRD5, SNORA3A, SYT13, NXNL2, RNASET2, NEO1, STX3, ZBTB25, KIAA1958, PIGZ, TLE1, TXNL4A, GP9, TSTD2, SELENOF, GAB2, KRTCAP3, TAF15, LSM3, KCNK17, ASXL3, RAD54B,
ELOVL2, POLE, NT5C3A, WWP2, PLD1, LIN7C, PERP, TRIP6, ZNF572, CENPT, MIR17HG, IL7, ZBTB49, NSUN5, MTO1, EFNB2, SCARNA17, PTCH1, CLPX, SLC9D1, ABHD13, ANKS1B, WSCD1, SCNN1G, KIF13A,
RCBTB1, BICC1, MIR4281, NWD2, RETREG1, SERINC5, CXCL14, BTF3, LAYN, CCT8, ZMYND10, RAB39A, CCNF, SLC25A35, DDX6, IDE, KHDRBS3, ICE1, SNORD30, NTPCR, MELTF, CCDC92, NLN, DMRT1, ROR1,
SMO, MAP4K2, MSH6, RB1, SMIM15, PLCG1, F3, RAB12, BMP2K, UGCG, HSPA2, NKAPL, MIR3911, AAR2, GDAP2, BASP1, HPS3, CEP97, KCTD13, SORL1, RPL14, AKR1E2, NR2E3, AMZ2, STAG1,
CCDC124, DIS3L, DIP2A, PPTC7, LOC554223, SH3RF1, NID1, CDKN2B, NAP1L5, EZR, MIR4697, PROSER2, WDFY3, DLST, ZHX1-C8orf76, MIR1281, PTPN23, RARS1, NAGA, MIR369, LY86, ACBD3, TMEM192, MAP3K4, CDHR1,
COPG2, HECA, ISCA2, DTX1, FUBP1, BMP6, SLF2, LINC00226, GABARAPL2, EIF5A2, MIR4482, ASAP2, ZNF664, SMOC1, MIR4515, H2AC11, TGM2, SRRD, ARMH4, PTPRJ, ADO, FAH, ATG5, MAEL, ANP32A,
GANAB, SEPTIN7, TAPT1, ZC3H14, MAPKAP1, LUC7L, ZNHIT2, ETFDH, RANBP9, SLC52A2, CADM2, CYP4F12, MED26, ELP2, CRYL1, AK3, ZNF890P, SLC30A1, NPAT, HLCS, INPP5A, PLCB1, TUT7, TENM4, TDRD6,
DRC1, PAPOLA, SPA17, BMAL2, DEPTOR, DSCC1, LRRC56, COA5, NUP214, GPR75, SUGP1, CHST8, AKR7A2P1, NUP58, GABRG3, TLCD4-RWDD3, L3MBTL4, EPC1, PSTPIP2, ORMDL1, KAT2A, CYP1B1, PRKAR2B, GET1, NAA10,
DCAF6, GLB1L3, GPR27, UCHL5, STK38L, CDC27, LTBR, SNX14, LPP, LIM2, SIRAL1, FBXO3, SLC7A2, HMX2, ST7L, DAPK3, FSD1L, SYBU, RELT, KIAA0040, RPL22, NEK9, CAPRIN2, ERI3, LYAR,
MCF2L2, SBSN, LOC100499194, SSH2, INPP5F, UBE2H, ROCK1, VPS26B, PRDM4, PSMD12, SERP2, RIPPLY3, ABCA5, SHISA3, PTPRE, SOWAHC, ITGB5, ROCK2, USP24, GALNT3, MYBL1, PPIC, ERICH1, PTRHD1, NDUFA10,
PDIK1L, DDX50, MYADM, ANKRD12, PAQR9, SLC30A10, XPOT, PHYH, JUND, VPS13A, TSPO2, SNHG8, SMARCC1, DNAJC13, NECTIN1, SCAF8, KCNJ12, COCH, PAN3-AS1, MIR24-2, CBX8, SLMO2-ATP5E, MIR4751, TANC1, NQO2,
RIC8B, NSD3, TMEM222, PDZRN3, RAPSN, WDR45B, TGS1, DHRS12, MAN1A2, ZMYM2, PDE7A, G0S2, FAM20A, S1PR5, HSPA14, RELN, ZNF564, PHF21B, SYT3, FFAR2, NCAPD3, RNF144A, MMP23B, FAM120A2P, LOC100507557,
TMED8, LRRC61, SEH1L, MVB12B, PDE3B, SNORA71A, HAND2, COLGALT2, ZNF791, RAPGEF5, ARHGAP5, CWH43, OLFML2A, TENT4A, SUCLG1, MSRB3, FARP1, SLC35F5, MIR4313, PAXIP1, GREB1L, UNC50, HHIP, TMCO4, TUBA1A,
PPM1H, L3HYPDH, RBM12, FAM110C, RPN1, PIGX, AMOTL1, PKNOX1, PIGP, NIPAL2, TSPEAR, TOP1, CAV3, CPEB1, STIP1, LOC100289230, AP4E1, B3GAT1, PRR23C, RPUSD4, MT1M, AKAP10, SETD2, MIR662, LOC284837,
TUBB4A, ADGRA3, MTRFR, GNAS-AS1, SMAD3, RGS17, TJP1, RSAD1, CPSF3, TCEANC2, SCLY, TM9SF2, CYB5D2, CPNE7, VEGFA, ST3GAL6, NT5DC3, PREPL, KCTD6, SOX21, RHNO1, LGALSL, C10orf71, THAP2, ATPAF1,
TASOR, CLK4, PNMA2, ALDH5A1, CCNG1, LATS1, RAPH1, NLRP3, AKTIP, PRR14L, BARX2, TDRG1, NUP42, GAK, SHROOM1, PLEKHH1, TM9SF1, TP53INP2, PAX6-AS1, ARHGEF7, SLAIN2, LIPT2, CYB5R3, GABARAPL3, UBE2L6,
VAX2, PLEKHD1, MEGF9, ST20-MTHFS, AMPH, ITGB8, ZFAND5, PDLIM3, RASL11B, MTFMT, STX16, MIR34A, ENDOD1, FRAT1, DNER, ANKRD63, CEP19, AVPR1B, C10orf95, WWTR1-AS1, MAN1C1, REC114, MATN2, OCA2, ZNF248,
AZIN1, MRFAP1L1, ASB13, CDCP2, TAF1C, LENEP, FAM168B, DHX15, S1PR3, BEND6, NSD2, YES1, ARHGAP27, SUGT1P3, TPTE, C1orf50, SEC63, DENND10, FBXW11, RAD51D, FLT4, MIR4523, DNAJB3P, HAND2-AS1, PLCD1,
SBF2, MTHFR, PLPP4, WFDC3, TBCEL, WDR26, IZUMO1R, CD34, UBE2V2, ZBED4, ARHGAP10, HEG1, CATSPER2P1, USP15, GATA4, HOOK3, DNAJC18, VHL, PLEKHA2, WASF3, MIR23AHG, HSPA4L, ITSN2, MAK, SH3RF3,
C16orf46, NAT16, FAS, SAMHD1, MLXIPL, GATAD1, APBB1IP, PIGV, ATP7B, CENPV, ARFGEF3, GABPB2, CAAP1, DUSP14, NRG3, MPHOSPH10, SPPL2A, GSTM4, DOK6, MIR320A, RPL13P5, SUZ12P1, NOL4L, SNORD15B, PRMT3,
MDM2, GOLGA1, KBTBD2, DCTD, FCHO2, SLMAP, SLC25A15, IMPACT, RAB33B, C6orf120, SYNC, ARHGAP29, PITX3, WASF1, RUNX1T1, PDE8B, SEPTIN11, KCNA1, CACHD1, SNORD88A, TPRA1, SAXO1, TMCC1, C1orf216, FKBP9,
SHTN1, ABHD18, COL26A1, SRSF2, CNTN4, GPRC5B, C15orf40, MEOX2, DUOXA1, SPEN, PTF1A, SPATA33, KDM4A, HERC5, WRNIP1, RASL12, PPM1G, FABP5, CGREF1, LINC00294, PENK, SPATS1, IMMT, RUSC2, STMN1,
BTBD1, MIR4426, ADAR, AIFM3, CCNQP1, VOPP1, SIAH2, STT3B, CYP17A1, GTF3C5, PCNA-AS1, DRAM1, ENPP1, GLIPR2, CCDC3, MCU, PARK7, LOC400548, USP3, SLC15A1, RTCA, EML4, EDEM3, ZNF707, VDAC2,
MTUS1, LGR5, EML3, ERC1, ZNF664-RFLNA, HNF1A, LARGE1, RREB1, TUBGCP3, FAM171A1, HMGB2, VDAC3, KIAA1217, CHPF, ZNF146, SNX25, SNHG10, NOTCH2NLA, PRSS54, TMEM59, F2R, SNAPC4, GLRA1, CLN8, MCMBP,
CAMSAP2, TRAPPC12, MIR9-1, PGM2L1, AP2A2, ABCB10, NIPBL, FAM135B, GNA13, MTMR6, AADAT, EVA1C, COX5A, EIF4EBP1, PSME3, LINC00092, ZDHHC13, STBD1, RNF11, TEX30, EIF4B, CATSPERZ, SEMA4D, ADAM17, DDX42,
PIP4K2A, DBX2, NUCB2, HROB, GPR75-ASB3, DYNLRB1, FLJ37035, ZNF552, SLC24A3, MIR409, B4GALT2, LOC729911, BTG3, RASGRP1, INVS, TSEN2, CLDN19, BAZ1B, ADRA1A, SGSM3, SLC15A4, MTERF1, LEPR, ERN1, PGM2,
SGMS2, NFYB, SPTAN1, LOC643923, ANKRD24, PLXNA4, RPRML, ZNF70, AQP5, ANKRD18B, LSM14A, MIR34B, GPR68, CORT, CFAP251, ZNF606, CDK5R2, HMGCLL1, BLTP3A, ZNF74, GPX7, MIR4287, BMP2, NRG2, SUPT5H,
CMIP, CLIP2, EXOC2, MIR412, GOLGA2P5, TMOD2, LVRN, FEM1B, HENMT1, MARCHF10, CMPK2, MYCL, DTX2P1-UPK3BP1-PMS2P11, SYDE2, CD24, RUNDC3B, ENAH, GSTO2, PPARG, DOCK7, GRK7, AK5, ARIH2, USP7, CSNK1G1,
BMPR2, DCUN1D2, LIN9, PTGDR, EBF4, MIR526B, RBM33, ECEL1P2, LINC01587, FAM149A, NDRG3, MEGF11, NFIC, CYP4F11, BTAF1, MIR2116, CBX7, TINAGL1, SLC25A29, PLBD1, IL10RA, TM7SF3, DICER1-AS1, KIF13B, LOC494127,
POLR3D, RPL5, TMCC2, ST8SIA6, RALGAPA2, ZNF681, TMEM176B, MACO1, KCP, MAP4K3, SHISA6, SOD2, MMAA, FAM13B, CR1L, CBFA2T2, HECW1, LAMA3, FOXD1, MDN1, TIAM1, STAU2, SNORD10, LRRC73, ULBP1,
WDR93, ACVRL1, GMEB2, RAMP3, MRTFA, PDIA4, CTNNB1, CEP57L1, BEND3, RASGRP4, RP9, ERO1A, PHF24, SLC22A16, HIPK4, ZGLP1, DDHD2, SMIM43, PBX3, FAAH, FAF2, CACNG5, C2orf42, GDAP1L1, HOXC13,
PSMG1, DPH6, SCARB2, MIR4294, ZHX2, NR1D2, PCDH7, PYCR1, PPCS, SUSD4, HPS4, NOCT, KIAA1549, PLXNA2, SLC67A2, DMAP1, SENP5, CACNB4, C5orf52, PINK1, DMGDH, YBX1, SNX31, GLI3, METTL9,
ZNF501, GRB2, EPS8, CPQ, HPS5, NANOS1, ANKRD33B, ISCA1, GLYR1, LAMC1, C2orf15, SPSB4, SULT1A2, SLC22A23, MIR196A1, RARRES1, ERCC5, ZNF302, C15orf62, COXFA4L3, SLC25A39, DNAJC8, NCBP2, TCF12, SRR,
SCRIB, DNAJB14, HOXC12, SLC44A1, ROM1, TMEM168, PYGB, FBXW2, C4orf36, TIGD7, CAMKMT, ITPA, VCF1, FAM47E, H2AC20, CNTFR, NEDD4, NT5M, DYNLL1, PPY2P, TBC1D1, HOXD1, RPA2, ANKS6, ADAMTS3,
TBATA, HSPA6, RSL24D1, SLIT2, CREM, AEBP2, WDR87, ADRA1D, SNX5, BCL3, FLJ36000, GTF2H1, ISM1, GPR135, OPRK1, FANCD2, LOC100507634, NAT8B, KIF21A, SRD5A2, LARP1B, B3GALT5, MIR3188, NSUN2, FRG1,
HIVEP3, IL36G, GOLPH3, KLHL22, TTF2, TMEM135, CALCB, UBE2R2, C1QC, TRAF2, CCDC18, PGS1, TMEM184C, ODC1, DNAJC25, PKD2L2, HNRNPH3, FAF1, ADPRH, SLC35F4, PRDX6, CNOT4, TMEM50B, CBLN1, SLX9,
SH3BP4, ARMC9, SNORA59B, NTNG2, PPP4R1, LRRC58, B9D2, ST8SIA1, LRP6, ZNF622, SUGP2, BMP1, ZNF703, ENOX1, NOC2L, LCE3A, SOX8, MEAF6, CINP, EOGT, CC2D1A, NDUFB1, CHRAC1, WDFY1, ZNF277,
SNORA27, CD9, LOC100132891, NEUROG1, PURB, HRK, REEP1, ZPBP2, ACADSB, KARS1, PRKCA, CMTM4, ZNF541, ZMYND8, PRELID3B, KCNQ3, KIF1B, MIR3687-1, TPCN2, PTPRT, CDK13, SPEN-AS1, DEFB136, AGPS, MIR3064,
CASD1, PHAF1, MTRR, SGPP2, SLC25A2, FASTKD3, SGF29, TCL1B, TBX15, CCDC126, ARFGAP3, EIF4G3, GTF2H5, WNT7A, EMILIN2, HINT2, DPYSL3, CYP7B1, FNBP1, SEMA5A, PDE4DIP, HEY2, ANKIB1, INSL3, PEX11A,
DCAKD, ADCY9, TDRD7, PRICKLE1, EID2B, PCSK6, LRP2, FBXO32, MIR4739, HPCAL1, LOC389332, ZNF609, SEPTIN7P2, CWC25, CCDC144NL, B3GALNT1, GPN3, SCD5, MIR3680-1, NLRP12, MIR4274, DNAJC11, RNF24, CRKL, DEK,
SIRT1, APPL1, KANK1, FZD3, ABO, IL10RB, TMEM40, IGSF23, MOB3C, RNF169, SNTB1, TMEM131L, AOX2P, HIPK3, PRSS42P, PUS7, ZNF22-AS1, KRTAP10-3, TEX55, FTMT, RHBDF1, MAP3K5, UBR4, SNORA64, NR2E1,
ATM, HOXC10, PALS1, PTPMT1, MARCHF3, FAT1, MAP3K8, ABHD5, MRPS5, ETS2, POLH, PTPN4, MXD1, TM9SF3, ZBED5, TNP2, CYP39A1, GOLGA5, DPF2, LPAR5, PSTPIP1, CS, TRIM60, RTF1, ZNF213,
ZDHHC17, SEMA4B, CALM2, TMEM11, AASS, TMEM150C, MRPL38, RABIF, ATE1, CCDC169, BUD31, ANKRD37, TMEM229A, ARNT2, GABBR2, GREM1, CD2BP2, STK24, FOXC2, HEXB, RNF2, SSTR4, MAPKAPK3, SYTL2, ACTR3B,
FBXL13, TCP11L1, VLDLR, PIGG, CARNMT1, TTC17, FBXL6, ZNF518B, ADCK1, VPS13D, MAP3K3, PAFAH1B1, PDGFD, EP300, MTRES1, TCF24, MIR375, BNIP3, ZNF568, TXNDC11, HOXD8, DOCK8-AS1, UTP18, CALN1, CTNNBIP1,
SNX3, ATP10A, IL17RA, CAB39, PRXL2A, ZSCAN29, RHOF, STAMBPL1, MIR187, KCNIP2, FHL2, LRP5, LOC728392, CETN1, RAB7A, MRPS6, REREP3, PLK2, EBF3, ARL4C, AMDHD2, LAMP1, RNF180, REV3L, LRBA,
LHX2, CA8, PTCD1, PLVAP, KCTD5, MAPK1, KDR, SPINDOC, NUP153, SNORA24, TAOK1, AMER3, TMEM63A, NEUROD2, WDR3, APBB1, PRKRA, PLD5, ANKRD27, GML, GARS1, HAPSTR1, GLT1D1, SPDYA, TMEM163,
ELOVL7, NIN, ZNF763, PPP1CB, MTHFD1L, SNRNP40, TRIM24, TMEM70, FADS3, NPTX2, LINC00588, LRIG2, RAP1GAP2, GRK5, KLLN, TEN1-CDK3, TLCD3A, UPB1, TAS2R5, RGS9BP, BBS5, ARL13B, ARHGEF40, CCDC169-SOHLH2, MTG2,
STRN3, IGFBP6, PRAP1, NRF1, LOC401010, LPP-AS2, GINS1, PRCP, RASA2, ANO5, PRR29, DPPA5, SDR42E1, FRMD6-AS1, CACNB3, RBBP6, KLHDC7B, MYOG, FAM89A, ASTN1, H2BC17, NMUR1, ZNF154, PRPF6, SLC5A3,
TUG1, SNHG6, DPY19L3, TMEFF2, OR52W1, NNAT, GABRD, MIR1827, CPOX, SLC6A3, MIR4513, GLRB, SEL1L, EEIG1, LOC100128176, GJB2, EMC1, PTPRA, NAXD, RAB6B, SNORD49A, TTLL4, RHOB, RPS27L, GJA3,
MIR623, EPHA6, GTF2E2, VTI1A, GMDS, ZNF205, RSF1, FUT2, MRPL21, RFC2, CIDECP1, LRRFIP1, NMT1, OSBPL6, ADRA1B, XRCC2, FZD4, DMXL2, LDHAL6A, BIK, UQCR11, FH, CDK8, GALNT10, DYNC1LI1,
EXD2, GOLGA4, ABCC10, BPNT2, GGCT, KLHL18, SNORD73A, MIR4658, HELLS, PDE8A, ADAMTSL3, KCNN3, SLC25A27, CLCN7, RRAGD, RAD9B, POP4, ATP6V1D, WDR43, MIR548K, DUT, FBXO7, CLIP4, LRP11, MIR935,
ERP44, HNRNPL, MIR487A, ETF1, SELENOI, FRG1BP, AP5S1, BRD10, KLK10, NUCLEOLIN, DNAJC10, MIR942, EARS2, UNC45B, TMX4, GNMT, PRSS22, TRA2A, FOSL2, MVB12A, ARHGAP22, PJVK, RFK, ANKRD46, ATRN,
RSL1D1, PTBP3, ESR2, GRK3, ZNF662, PPP2CB, IGSF11, SNORD88B, ZCCHC24, PACS2, DNAJC3, PPP2R1B, ADNP, PPIL2, MIR30E, CHPT1, NSG1, ZNF800, ZNF174, MIR5047, CTDSP1, MAP3K20-AS1, ZNF426, IGF2BP2, CDC42BPB,
IGFBP3, SLTM, SLC39A6, EPHX1, ZFAND4, ZNF346, STRBP, MCEE, LYSMD3, SUMO2, SLC25A33, B4GALT6, TTC28, MYH10, SRSF12, SYT14, ARMC10, CA7, KIF26B, VAV2, PITRM1, RAD23B, SUSD3, CATSPER2, ZPR1,
SLC35A1, ZBTB8B, SLC25A24, RIBC2, EDRF1, MIMS1, ADIPOR2, PDZK1IP1, FAIM, ZNF671, PP12613, LRRFIP2, ANKRD50, MIR4659B, CCDC93, ANAPC13, SNORA59A, WEE1, ABAT, FBXL21P, ZNF829, MOB1B, COL6A2, ARPC2, NR4A3,
DOK5, RAVER1, ALDOA, MIR590, SOX5, ALPK3, ZC3H6, RRAGC, ZC3HAV1, GGNBP2, KLHL29, ACSS1, JPH1, PPDPF, GTF3C6, MFSD6, COBL, SHISAL2A, RBM15B, METTL21A, LOC100287944, SHE, WDSUB1, DCAF10, DGKD,
ZNF546, GGT8P, NAA25, WDR38, MIB1, ANKRD11, SAP30L, PTPRZ1, CD99P1, NECAB3, TUBA3C, FXYD4, SCAF4, IRX6, CTCF, SLC10A7, RNF170, TP53BP2, SLCO3A1, FANCA, CAMK4, RAET1K, LONP2, CNBP, EGFEM1P,
RIMS3, SNORA61, DUS4L, PLCB2, MIR410, PLXDC1, WIPF3, ABRAXAS2, GOLIM4, CDC25C, DHX30, PAFAH1B2, TPT1, RAI1, LMOD1, ZNF79, SLC6A1, CKAP4, PHF10, LINC02870, MLYCD, POMGNT1, GRB14, ZNF529, HACD3,
ZNF574, WDR27, EPB41L4A-AS1, KCNK6, NAV2-AS4, TMEM229B, MAP6, PLAAT3, ANKS3, MIR26A2, RPS6KC1, THOC7, SSBP2, VEGFB, ANKRD18DP, MOXD1, WDFY3-AS2, SFRP1, TM4SF5, KPNA2, CLTB, FAM120A, CFAP418, RGS10, SLC26A6,
AHCTF1, SLC12A2, TRRAP, TMEM108, MIR299, PIN1, SLC1A6, PDGFRL, MIR3917, TOX, COX20, CABP2, MAU2, MIR130B, SLC50A1, C10orf53, ISM2, STOX1, B4GALT1, NTN1, SLC49A4, NKAIN3, ZMYND12, HMOX1, HSF5,
TMEM132C, GNG7, INCENP, QTGAL, SETD7, XRN1, GJC1, PKD2, WIPF1, FAM3B, LINC01465, DYDC1, GAPVD1, DCPS, OSCP1, DNTTIP1, DIRC3, GARRE1, TNKS2, USP48, LYPLA1, RAX, DUSP10, LOC100288842, FBXO30,
USE1, IRAG1, JCAD, CACNG7, CLSTN2, CKM, ELMO1, SDK2, CELF1, MIR760, AMDHD1, KIT, MICAL3, HILPDA, NCMAP, SCNN1B, PPP1R3G, GPR39, BDNF-AS, ZEB1-AS1, SIGMAR1, ZEB1, SNCAIP, CPNE1, RBP7,
ACOXL, SPIN1, C1QTNF2, EPS15L1, TMEM74B, SIGIRR, ZNF663P, PIK3R1, DENND10P1, EXD3, SERPINA3, SLC2A10, RNF113B, PI4K2B, INA, PLA2R1, SPON1, BAMBI, TLR2, FBLN1, BAIAP2L1, RNF183, VPS29, RCL1, AKAP12,
HABP4, CYP4A22, MTHFS, SORCS1, FAM228A, PTGR1, CCDC24, C9orf50, DACT1, MIR298, ZSCAN32, SLC30A8, ARPP19, MIR4522, TARS3, GNAS, RUNX3, SNX13, HS2ST1, MIR4659A, HUS1B, NTSR2, RNF114, SOHLH2, PHOSPHO1,
CLIP3, SLC37A2, SOBP, STAU1, PIN1P1, SOAT1, SPACA1, MIR3141, CYTH3, CHCT1, CCDC85A, AP1B1, VSX2, PLAUR, CGNL1, VMA12, CTSL, MLPH, NFKB1, PRTG, FLJ33534, CHIC2, RHO, CD276, MSANTD2,
POU5F2, SERPINA1, TCP11, PSMD3, SLC11A2, LRRC75A, EIF4ENIF1, QKI, PLTP, SHISA2, PTP4A2, IL27RA, TDG, ATXN2L, PLCXD1, NELFA, SLC4A11, SERPINE2, LTBP1, KRIT1, UNC5B, GNAQ, KLHL23, FAM117B, NTMT1,
F12, LOC729506, LOC100130691, SS18, CRTC3, MYO9A, LOC100130700, RWDD1, LRRC8B, CLCC1, POLR3F, PALS2, GLDC, ASCL2, SOS1, EIF2S1, MIR4651, EPC2, USP1, C4orf46, CCSER2, HIVEP1, STX2, YAP1, THRB,
EPRS1, STX16-NPEPL1, POR, CCDC47, LCE2A, ADD1, OTULIN, BRME1, RAB3IL1, RO60, LRRC8C-DT, FBXO36, TARBP1, GPR21, ZNF766, SERAC1, HP1BP3, BICD1, SCARNA11, RANBP2, HGSNAT, HOXA9, SEPTIN10, OTOP1, LINC00472,
PTGES2, MKX, SLC20A2, PSMA1, RYR2, PEX13, WFDC2, TNFAIP3, JAGN1, ZNF77, GLRX5, JKAMP, ZSCAN10, SPIRE2, SNORA44, TRAPPC9, RNF182, SMIM13, MIR3943, RSRP1, TMEM87B, KCNN2, TEN1, PSMA4, RNF146,
PDIA3, ZNRF4, CST9L, PSMC4, ZBTB39, GULP1, TBC1D29P, PRKAB2, TUBB2B, SLC71A1, DLGAP1, TDRD12, DOCK4, MIR431, SORD, CACNB2, REEP3, TMED5, SLC2A14, ZNF382, PCID2, CYSTM1, FOXL1, CLUHP3, PDE2A,
ZNF280B, GNG12, MIR3922, NDUFB9, SPOPL, WTAP, ZNF252P, ZMYM4, NIM1K, FOXC1, ACSL3, FOXF1, TCEA3, FBXO21, SAT2, TBC1D9, ACAA2, AMZ2P1, KAZN, ALDH1A2, TBC1D7, ZFC3H1, SLC10A1, TECPR2, SLC25A19,
MYPOP, MAPK1IP1L, PURA, NDRG4, MSH4, ALX3, NFE2L3, SGTB, USP25, KCNK13, BTBD10, ALDH1A3, GLDN, C1orf53, RIPPLY2, DZANK1, SH2B1, MRPL14, MIER3, YWHAG, GADD45GIP1, POU4F2, KCNK12, MAPK6, YBX3P1,
CAPN7, OSBPL8, RHBDD1, MIR1287, SYT6, PHIP, SYNJ1, CCDC38, FOXR1, MYRIP, DPYSL2, BATF3, RNF130, S100A9, INSYN2A, RNMT, PRKAR1A, NUTF2, PRKACB, MST1R, KPNA1, BMERB1, TSPAN5, SNX29, DNAJC25-GNG10,
RET, SLC7A5P2, APOBEC2, ARHGEF18, ZNF287, KRT75, FOXE1, ARFGEF2, ARHGAP17, COX4I1, SYCP1, TWNK, UBE2U, ETV3, SETD3, MARCHF11, PPM1L, HADH, GOLGA8B, SLC25A40, WSB1, CD52, EGR1, OR13J1, SNIP1,
DVL3, CRY1, C1QTNF1, CMTM1, MIR4731, PAXBP1-AS1, ART3, ANKRD44, FNIP1, EPHB6, SNRPB2, PTEN, VAMP1, FRAT2, GRIK3, SEL1L3, NEBL, ELOA, ABCC3, CEBPD, ENTPD4, ATP5MJ, LYSMD2, FBXL7, ASZ1,
LOC100506585, SVIL, ATG9A, SOX1, SLC39A8, HOMER1, MAGI2, CAND2, ALKAL2, CRIM1, COLGALT1, SCN3B, MTHFD2, GALNT4, CSRP1, SMC6, SRSF9, SLC25A16, PSMD5, MRPL4, RICTOR, NPM2, HS3ST4, ANKRD28, MIR4479,
C19orf33, DYDC2, CDC5L, CPXM2, KLHL20, ZNF141, ASAH2B, KLHL35, SLC7A6, ACADL, CNOT6L, SH3YL1, MGMT, PTGR3, LOC441601, CHST11, SPC24, LSM6, UGGT2, CALU, RAB4A, ING2, SLC6A20, KIF5B, UMODL1-AS1,
PYGO1, PXMP2, NPAS1, LRRC8C, TCFL5, TFB2M, PIK3R5, SP5, LOC151484, ZNF84, TNFSF13, RGCC, GMPS, ZNF483, TYRO3P, FBXL8, HIGD1A, SH3TC1, DCAF17, LOC728613, ARID1A, MINDY1, AFF1, KIF9, CASC3,
ADAM12, TRANK1, ATP13A2, ARHGAP26, MTNAP1, THEM6, ZDHHC6, SPECC1

Gene set: H3K36me3_iPS DF 19.11
